Relations of Homo sapiens SPATA1 in curated interaction databases, through Pathway Commons

SPATA1 interacts with ANKHD1 (IntAct/BioGRID) [PMID 28514442]; BICRA (IntAct/BioGRID) [PMID 28514442]; C15orf39 (IntAct/BioGRID) [PMID 28514442]; CMTR1 (IntAct/BioGRID) [PMID 28514442]; EP300 (IntAct/BioGRID) [PMID 28514442]; FLYWCH2 (IntAct/BioGRID) [PMID 28514442]; KDM5C (IntAct/BioGRID) [PMID 28514442]; LRRC49 (IntAct/BioGRID) [PMID 28514442]; MAP3K4 (IntAct/BioGRID) [PMID 28514442]; MEOX2 (BioGRID) [PMID 25416956]; NECAP1 (IntAct/BioGRID) [PMID 28514442]; NECAP2 (IntAct/BioGRID) [PMID 28514442]; NUP58 (IntAct/BioGRID) [PMID 28514442]; PCK1 (BioGRID) [PMID 33961781]; PPP4R3B (IntAct/BioGRID) [PMID 28514442]; PRKN (BioGRID) [PMID 35256949]; PRPF40A (IntAct/BioGRID) [PMID 28514442]; RFX1 (IntAct/BioGRID) [PMID 28514442]; SCYL2 (IntAct/BioGRID) [PMID 28514442]; SMG6 (IntAct/BioGRID) [PMID 28514442]; SORD (IntAct/BioGRID) [PMID 28514442]; SREK1 (IntAct/BioGRID) [PMID 28514442]; TLK1 (IntAct/BioGRID) [PMID 28514442, 33961781]; TLK2 (IntAct/BioGRID) [PMID 28514442, 33961781]; TP53 (BioGRID) [PMID 32807901].
SPATA1 interacts with UBR4 (BioGRID) [PMID 26186194]; VPS39 (IntAct/BioGRID) [PMID 28514442]; WDCP (IntAct/BioGRID) [PMID 28514442, 33961781]; WNK1 (IntAct/BioGRID) [PMID 28514442]; WNK2 (IntAct/BioGRID) [PMID 28514442].